Structure: R5L_hyp
Species: Caenorhabditis elegans
Database: WormBase anatomy annotations
Description: male tail seam cell, R5 left.
Identifier: WBbt:0008051
Parent terms: is a R5_hyp

Genes expressed here (1):
- lin-29 (C2H2-type domain-containing protein;Zinc finger transcription factor lin-29): WBPaper00003403
